GO term: regulation of mitotic cytokinesis
Species: Xenopus tropicalis
Database: Gene Ontology annotations
Description: Any process that modulates the frequency, rate or extent of mitotic cytokinesis.
Identifier: GO:1902412
Synonyms: regulation of cytokinesis after mitosis
Parent terms: is a regulation of cytokinesis
Regulates: regulates mitotic cytokinesis
Aspect: biological process
Evidence codes: IBA biological aspect of ancestor; IEA electronic annotation

Genes annotated directly (2):
- map9 (microtubule associated protein 9): involved in, IBA
- ankrd53 (ankyrin repeat domain 53): acts upstream of or within, IEA | involved in, IBA
